# transferase complex

Organism: Aspergillus nidulans FGSC A4
Source: Gene Ontology annotations
Aspect: cellular component
Further genes annotated only to more specific terms: 346
Evidence codes: IBA biological aspect of ancestor

A protein complex capable of catalyzing the transfer of a group, e.g. a methyl group, glycosyl group, acyl group, phosphorus-containing, or other groups, from one compound (generally regarded as the donor) to another compound (generally regarded as the acceptor).

Genes annotated directly (1):
- ANIA_10157 (PIG-Y family protein): part of, IBA

Identifier: GO:1990234
Parent terms: is a catalytic complex
Child terms with annotated genes: 1,3-beta-D-glucan synthase complex (1); ubiquitin ligase complex (71); EKC/KEOPS complex (3); glycosylphosphatidylinositol-N-acetylglucosaminyltransferase (GPI-GnT) complex (2); palmitoyltransferase complex (5); alpha,alpha-trehalose-phosphate synthase complex (UDP-forming) (4); acetolactate synthase complex (4); CAAX-protein geranylgeranyltransferase complex (2); glycine cleavage complex (2); protein farnesyltransferase complex (2); Rab-protein geranylgeranyltransferase complex (2); oligosaccharyltransferase complex (5); riboflavin synthase complex (1); ubiquitin conjugating enzyme complex (4); mannosyltransferase complex (16); polyprenyl diphosphate synthase complex (3); Atg12-Atg5-Atg16 complex (2); methyltransferase complex (16); GPI-anchor transamidase complex (5); oxoglutarate dehydrogenase complex (3); methionine adenosyltransferase complex (1); transferase complex, transferring phosphorus-containing groups (139); inositol phosphoceramide synthase complex (2); SUMO ligase complex (6); 2-(3-amino-3-carboxypropyl)histidine synthase complex (2); branched-chain alpha-ketoacid dehydrogenase complex (3); acetyltransferase complex (46); sulfurtransferase complex (6); iron-sulfur cluster transfer complex (1); MUB1-RAD6-UBR2 ubiquitin ligase complex (1); RSP5-BUL ubiquitin ligase complex (1)
